Acenaphthenequinone CTD 00001105
Homo sapiens, Enrichr library DSigDB

Set type: genes related to a drug: targets, kinase assay hits, perturbation signatures and literature links
Resource: http://tanlab.ucdenver.edu/DSigDB/DSigDBv1.0/

Genes (14):
- AHR (aryl hydrocarbon receptor)
- APLNR (apelin receptor)
- CCR6 (C-C motif chemokine receptor 6)
- CXCR6 (C-X-C motif chemokine receptor 6)
- DRD3 (dopamine receptor D3)
- GPR183 (G protein-coupled receptor 183)
- GSTO1 (glutathione S-transferase omega 1)
- HCRTR1 (hypocretin receptor 1)
- MRGPRX1 (MAS related GPR family member X1)
- NFKB1 (nuclear factor kappa B subunit 1)
- NR1H4 (nuclear receptor subfamily 1 group H member 4)
- PTGS2 (prostaglandin-endoperoxide synthase 2)
- RELA (RELA proto-oncogene, NF-kB subunit)
- TDP1 (tyrosyl-DNA phosphodiesterase 1)
